Organism: Mus musculus
Source: Alliance of Genome Resources disease annotations
Evidence codes: IEA electronic annotation; TAS traceable author statement

Associated genes (1):
- Crygb (crystallin, gamma B): implicated, TAS (Crygb<Clapper>) PMID:15878859; TAS (Crygb<S11R>) PMID:18172107; TAS (Crygb<Nop>) PMID:6479248 | implicated via orthology, IEA based on CRYGB (Hsa)

Disease: cataract 39 multiple types
A cataract that has material basis in heterozygous mutation in the CRYGB gene on chromosome 2q34.
Identifier: DOID:0110236
Synonyms: autosomal dominant cataract 39 multiple types; autosomal dominant cataract, multiple types 2; CTRCT39
Parent terms: is a autosomal dominant disease; is a cataract
